absent ulna
Mus musculus (genes given as human orthologs), Harmonizome dataset MPO Gene-Phenotype Associations

Missing ulna bone associated with congenital failure of development. (Human Phenotype Ontology, HP_0003982)

Link: http://www.informatics.jax.org/searches/Phat.cgi?id=MP:0004360
Set type: phenotype
Association: gene-phenotype associations from phenotyping studies of knockout mice
Measurement: association by various assays depending on phenotype

Genes (7):
BMP5, FGF10, LMX1B, RECK, TBX3, TP63, WNT7A
